villin
Homo sapiens, Harmonizome dataset GeneRIF Biological Term Annotations

Set type: biological term
Association: gene-biological term associations from literature-supported statements describing functions of genes
Measurement: association by literature curation

Genes (14):
ENPP2, USH1C, EPCAM, VIL1, SRF, ELK1, SMARCA2, FOXP3, JAK3, PLCG1, IL2, CDX2, AVIL, VILL
